# 16189266-Table2

Organism: Homo sapiens
Source: Harmonizome dataset GeneSigDB Published Gene Signatures
Set type: PubMedID
Association: gene-PubMedID associations by PubMedID of publication reporting gene signature
Measurement: association by data aggregation

Genes (13):
CASP1, BIK, BAG1, TNFRSF10D, XIAP, TNFRSF10B, SIRPA, BAG5, CASP9, BCL2L13, CYCS, BID, FAS

Study: PMID:16189266
Link: http://genesigdb.org/genesigdb/signaturedetail.jsp?signatureId=16189266-Table2
